# positive regulation of cytoplasmic stress granule assembly

Organism: Homo sapiens
Source: Gene Ontology annotations
Aspect: biological process
Evidence codes: IDA direct assay; IEA electronic annotation; NAS non-traceable author statement

Any process that starts or increases the rate, frequency or extent of cytoplasmic stress granule assembly, the aggregation, arrangement and bonding together of proteins and RNA molecules to form a cytoplasmic stress granule.

Genes annotated directly (6):
- CAPRIN1 (cell cycle associated protein 1): involved in, IDA PMID:27022092; IDA PMID:32302570; IDA PMID:32302571; IDA PMID:32302572; 3 more
- BECN1 (beclin 1): involved in, IEA
- G3BP1 (G3BP stress granule assembly factor 1): involved in, NAS PMID:36279435
- ATG5 (autophagy related 5): involved in, IEA
- G3BP2 (G3BP stress granule assembly factor 2): involved in, NAS PMID:34901782
- UBAP2L (ubiquitin associated protein 2 like): involved in, IDA PMID:32302570

Complexes and other annotated entities (2):
- CAPRIN1-G3BP1, stress granules assembly regulating complex: involved in, NAS PMID:36279435
- CAPRIN1-G3BP2, stress granules assembly regulating complex: involved in, NAS PMID:34901782

Identifier: GO:0062029
Parent terms: is a regulation of cytoplasmic stress granule assembly; is a positive regulation of organelle assembly
Regulates: positively regulates cytoplasmic stress granule assembly
